Gene set: eralpha
Species: Homo sapiens
Database: Harmonizome dataset GeneRIF Biological Term Annotations
Set type: biological term
Association: gene-biological term associations from literature-supported statements describing functions of genes
Measurement: association by literature curation

Genes (333):
ABL1, ACKR3, ACTB, ADORA2A, AHR, AIP, AKT1, AKT3, ANLN, APBB1, APP, AR, ARHGDIA, ARNT, ASH2L, ATAD2, ATAD3B, AURKA, AVP, B4GALT1, BAG1, BAG3, BAK1, BARD1, BAX,
BCAR1, BCL2, BCL2L1, BIRC5, BRCA1, BRCA2, BTF3, CARM1, CASP3, CAV1, CBLL1, CCAR2, CCN5, CCNB1, CCND1, CDH1, CDK11A, CDKN1A, CDKN1B, CDKN2A, CEBPB, CHUK, CLOCK, CNR1, COL4A1,
COMT, COPS5, CRKL, CTBP1, CTNNB1, CTSD, CXCL12, CXCR4, CYP17A1, CYP19A1, CYP1A1, CYP1B1, CYP2B6, CYP2C9, DACH1, DDX17, DDX5, DICER1, DNMT1, E2F4, E2F5, EBAG9, EGF, EGFR, ELAPOR1,
ELAVL1, EP300, EPHB4, EPOR, ERBB2, ERBB3, ERBB4, ESR1, ESR2, ESRRA, ESRRB, ESRRG, F2R, FGFR2, FN1, FOXA1, FOXE1, FOXH1, FOXL2, FOXM1, FOXO3, FOXP1, GATA3, GLI1, GNAO1,
GPER1, GREB1, GRK5, GSK3A, GSK3B, GSTP1, H2AZ1, H3-4, HDAC1, HDAC2, HDAC3, HDAC4, HDAC6, HEXIM1, HMGA2, HNF4A, HOXB13, HOXC6, HSD17B10, HSD17B8, IFNG, IGF1, IGF1R, IGF2, IGFBP2,
IGFBP4, IGFBP5, IKBKE, IL6, INSR, IQGAP1, IRS1, ITGAV, ITGB3, ITGB3BP, JUN, KAT5, KAT7, KCNK5, KDM1A, KDM4A, KDM4B, KDM6A, KDM6B, KDR, KISS1R, KLF10, KLF4, KLF5, KMT2C,
KMT2D, LEP, LIF, LINC00312, MACROD1, MAML1, MAPK1, MAPK3, MAPK7, MAPK9, MBD2, MED1, MED14, MED25, MEN1, MIR130A, MIR145, MIR152, MIR18A, MIR18B, MIR190A, MIR193B, MIR196A2, MIR206, MIR22,
MIR221, MIR222, MIR27A, MIR302C, MIR375, MKI67, MMP1, MMP9, MT-CYB, MTA2, MTNR1A, MTNR1B, MTOR, MUC1, MUC5B, MYC, NCOA1, NCOA2, NCOA3, NCOA4, NCOR1, NCOR2, NEDD8, NFATC4, NFE2L2,
NFKB1, NOS2, NOS3, NOTCH1, NOTCH4, NPPA, NR3C1, NR5A2, NRIP1, NTS, ODC1, OLFM4, ORAI3, OTUB1, PADI2, PAK1, PBX1, PCMT1, PDZK1, PEBP4, PELP1, PER2, PES1, PFN1, PGR,
PHB1, PIK3CA, PIN1, PITX1, PKM, PPARG, PRB2, PRDM1, PRDM2, PRKACA, PRKACB, PRKACG, PRKCA, PRKDC, PRLR, PRMT1, PRMT2, PRMT6, PSME3, PTEN, PTGS2, PUS1, RAC3, RARA, RARB,
RARG, RASSF1, RBBP4, RBBP7, RBCK1, RBL2, RBPJ, RELA, RELB, RET, RHOA, RHOB, RHOC, RNF4, RPS6KB1, RUNX2, RUNX3, SAFB, SAFB2, SAV1, SDC2, SERPINB5, SERPINE1, SFN, SFR1,
SHC1, SHH, SIN3A, SIRT1, SKIL, SMAD4, SMARCA4, SMYD2, SNAI1, SNAI2, SNCG, SP1, SP3, SP4, SPP1, SRA1, SRC, STAT3, STK11, STK3, STS, STUB1, STYK1, SUMO1, SUV39H1,
TBK1, TCF20, TERT, TFAP2C, TFF1, TGFB1, TIMP1, TLR9, TNF, TP53, TP63, TRAP1, TWIST1, TXN, TXNRD1, UBE2I, UBE3A, UGT1A1, VDAC1, VDR, VEGFA, VEGFC, VHL, WNT10B, WNT3A,
WT1, XBP1, YWHAQ, ZBTB10, ZBTB35, ZFP36, ZNF217, ZNF703
